# Klf15 (Kruppel-like transcription factor 15)

Organism: Mus musculus
Source: ChIP-Atlas target genes
Method: ChIP-seq peaks within 1 kb of the transcription start site, averaged over public experiments; at most 1,000 genes are listed

Genes ranked by mean peak score (1000):
Pim3, Mocs1, Trnt1, Acot1, Ten1, Acox1, Lin52, Aldh6a1, Echs1, Asf1b, Cbs, Hspe1, Hspd1, Mmut, Cenpq, Eef1g, Hibadh, Sptssa, Cth, Naxd, Aldh4a1, Rbm8a, Kyat3, Abat, Gstz1,
Suv39h1, Rab10, Aldh2, Slc16a5, Gchfr, Hint3, 4931414P19Rik, H2bc21, H2ac21, H2ac20, Gnmt, Ndrg2, Bckdhb, Zfp775, Slc25a29, Pcca, Pank1, Ttc38, Sfxn2, Arl3, Lzts3, Sesn3, Ppara, Lipg, Acot7,
Ccdc85c, Gpt, Gstm1, Slc25a42, Os9, Zfyve21, Xrcc3, Polg, Acy1, Sphk2, Sp4, Dcxr, Nradd, Tat, Azgp1, Cdk13, Tmem256, Nlgn2, Clpx, Tef, Etfa, Clcc1, Ppfia1, Lsm14b, Rbm4b,
Serpina1d, Slc25a38, Gatd3a, Isoc2a, Rnf7, Pxmp2, Pole, Ccno, Gstk1, Apol9b, Cdk2ap2, Ppp4r4, Slc35e1, Zfp275, Dhtkd1, Apol9a, Slc25a48, Slc38a4, Exosc5, Bckdha, Aspscr1, Oat, Gpcpd1, Selenos, Adhfe1,
Txndc16, Gpr137c, Aph1c, Mon2, Pdzd8, Tcf19, Cchcr1, Tent5b, Fmc1, Szt2, Med8, Slc38a12, Nat9, Btg2, Mvk, Mmab, Hpd, Abhd15, Pcmtd1, Mavs, Sardh, Fmo5, Nherf1, Gstm7, Mphosph10,
Mcee, Mob3a, Izumo4, Nuak2, Dnajc30, Bud23, Sirt2, Nfkbib, Vps26c, Kmt2a, Trak1, Pdia3, Catsper2, Mthfd1, Papss2, Hey2, Dsc2, Mx2, Serpina6, Daxx, Pex11g, Etv5, Asb1, Bmal1, Nabp1,
Aldh1l1, Zfp446, Mtmr4, Tet3, Fnip1, Ipo5, Epb41l5, Arl4a, Aip, Abcc6, Mvb12a, Ivd, Pold4, Osbpl5, Ccnd3, Dbt, Cbx2, Mpv17l2, Mpc1, Acaa2, 9430038I01Rik, Pccb, Smad6, Pced1b, Amigo2,
Arhgef19, Snx11, Bhmt, Cyp2e1, Zfp771, Ankrd37, Miip, Fv1, Aldob, Ehhadh, Cnn3, Camta1, Rangrf, Asap2, Rsrp1, Cyp4f15, Fggy, Ftl1, Actl6b, Tmem120a, Dcaf11, Gcdh, Men1, Hp1bp3, Polr3g,
Mblac2, Fah, Msmo1, Gnpnat1, Gcat, Rnd1, Ap3m1, Adk, Atxn7l3, Rcl1, Mbd4, Ift122, Slc1a4, Txnl4b, Dhx38, Uaca, F11r, Heatr5a, Dgcr2, Tubb6, Kansl1l, Zfp821, Ggt6, Cfhr1, Ppp2r5e,
Setd3, Ddt, Ccnk, Hapstr1, Mims2, Dpysl5, Srm, Ikzf5, Col18a1, Acadsb, Them7, Ube4a, Tmem183a, Mccc2, Inf2, Skic2, Nelfe, Mtmr14, Farp2, Aadat, Slc25a34, Socs5, Cyp20a1, Llgl2, Zkscan5,
AW549877, Ttc16, Ptrh1, Fam20b, Pwwp3a, Letm1, Il11ra1, Stk40, Pias4, Lsm1, Bag4, Manea, Luc7l2, Gmnn, Higd1a, Man2a1, Itpr2, Mettl17, Ift140, Crebl2, Cramp1, Gpbp1, Sox7, Pcyt2, Pcx,
Hps3, Syne2, Cds2, Phax, Aldh7a1, Pdp2, Usp31, Ppp1r16a, Slc25a44, Hacl2, Plekha7, Rngtt, Ano10, Pnrc1, Leng1, Uox, Lrrc51, Zfp672, Stard7, Mccc1, Macrod1, Lrba, Crebrf, Ap1ar, Snx25,
Ece1, Spc25, Rraga, Atxn7l1, Hif1a, Rnf214, Pcsk7, Fth1, Coq8a, Fabp5, Eprs1, Whamm, Arhgef37, Rgs16, Gins1, Slc2a1, Srpra, Septin2, Hdlbp, Foxred1, Pacsin2, Nhsl1, Lrrc45, Cenpx, Elovl1,
Kpna6, Slc7a2, Rbm27, Sfxn5, Elof1, Slc38a3, Samd1, Esyt2, Sft2d2, H3c15, H3c14, Mrpl27, Eme1, Tmem201, Mcrip2, Tomm40, Adipor1, Timm44, Susd6, Zmym3, Ciart, Snai3, Gan, Sh2b3, Rbl2,
Morc2a, Shb, Ice1, Gpd1l, Tfdp2, Zfp36l2, Ube2d2a, Pou3f1, Ces1b, Pbld2, Hnrnph3, Agl, Odc1, Epb41, Atf6b, Pigs, Spcs3, Nipsnap1, Itpk1, Pah, Gsk3b, Hs3st3b1, Ggct, Wrap73, Slc72a1,
Ptpra, Klf10, Hspa9, Fam219b, Nde1, Nup43, Foxq1, Chst12, Tbc1d10a, Tm2d2, Adam9, Asl, Plekha6, Stmn1, Smndc1, Pak1ip1, Dnajc13, Mettl9, Ruvbl2, Gys1, Gtse1, Aqp11, Klf15, Nab1, Suox,
Got1, Smyd4, Rpa1, Ptpn13, Cmbl, B230307C23Rik, Exd1, Chp1, Mical2, Rundc1, Ptges3l, Rbpms2, Fbxl3, Ttk, Selenoo, Dgat1, Sap130, Stat1, Orc2, Sorbs3, Aass, L2hgdh, Dmac2l, Pcna, Avpi1,
Smg7, Zfp654, Cggbp1, Pfkfb2, C87436, Psen2, Fnip2, Faf1, Eef1ece2, Eef1akmt4, Alg3, Vasn, Btbd8, Acat1, Mturn, Nfkbia, Pitpnc1, Rnf157, Slc6a12, Asph, Acsf2, Rnf31, Psme2, Cyb5a, Clptm1,
Bdnf, Rhof, Ppp4r3b, BC031181, Dhx40, Uap1, Tm7sf2, Mia3, Srebf1, Mtrr, Fastkd3, Naa40, Arl6ip1, Csrnp1, Trpt1, Nudt22, Pex16, Msh2, Uck2, Tbc1d31, Fkbp4, Cnnm2, Vapa, Yif1b, Jup,
Ergic3, Ctnnb1, 6430550D23Rik, Prrc1, Med1, Agfg2, Dhrs3, Tgfbr1, Mtch1, Fbxo11, Rel, Cic, Polr3f, Dzank1, Slc35a5, Ruvbl1, Prr14, Atg3, Mllt1, Rprd2, Strbp, Manf, Leng8, Atg4d, Slc25a33,
Rasgef1b, Ogfod2, Gtf2a1, Fryl, Atosb, Pfkfb1, Nqo1, Tfcp2, Lmnb1, Hs6st1, Hsp90aa1, Hjurp, A730008H23Rik, Baiap2, Lss, Ubl5, Fbxl12, Slc2a4, Hnrnpf, Hhex, Stxbp5l, Ppm1k, Actn1, Uhrf1, Atg10,
Klf11, Rnf149, Epg5, Dmwd, Trmt1l, Swt1, Hspb1, N4bp3, Mxd1, Rnf123, Mst1, Ist1, Them4, Edf1, Rcan1, Rnaseh2b, Ppp1r15b, Narf, Adss1, Dexi, Nudt16, Mcfd2, Rad54b, Nfatc3, Ass1,
Cdca4, Fhod3, Rc3h1, B4galt7, Tmem135, Fzd4, Elovl6, Dda1, Eloc, Cyp2d22, Atad3a, Ska1, Gapdh, Srp54c, Srp54b, Hyal1, Tpd52l1, Slc12a2, Ppard, Usp49, Fzd5, Klhl7, Pygl, Traip, Bnip3,
Sun1, Fam20c, Phf20, Pbx1, P2ry2, Klf3, Pink1, Dym, Tmem14c, Mtg2, Prxl2a, Rnf13, Pdik1l, Grb7, Ss18l2, Selenbp1, Zfhx2, Ttc41, Sowahc, Septin10, Hsp90b1, Enho, Rbx1, Cep68, Acsl1,
Sdf2l1, Marchf8, Reep6, Pcsk4, Dlgap1, Ppat, Paics, Jpt2, Fdft1, Birc2, Rfxank, Mef2bl, Borcs8, Acadl, Sanbr, Ercc2, Tyw1, Stat2, Sbds, Alkbh7, Zscan20, Nmd3, Srp54a, Lca5, Hsd17b10,
Fbxo44, Fbxo2, Pars2, Mier2, Ropn1l, Rps19, Setd5, Usp12, Mlycd, Cmc1, Hivep1, Cdk1, Zbtb5, Six5, Adgra3, Wbp1l, Dynll2, Lysmd4, Kdm4b, Tsc22d1, Czib, Pitrm1, Rasa3, Alad, Abcg8,
Abcg5, Rev1, Hey1, Faap100, Cbx8, Cyp27a1, Spout1, Nectin3, Yars1, S100pbp, Pik3r1, Nup133, Krt8, Hint2, Zfp217, Bcar3, Atf2, Ogfrl1, Mien1, Klhl24, Mapk9, Fgd4, Aldh9a1, Rab33b, Tmem120b,
Lyrm9, Cyld, Ckap5, Zfp189, Mrpl50, Cwf19l1, Rab3il1, Dqx1, Srsf2, Mfsd11, Clmb, Rab40c, Shmt1, Exoc7, Iffo1, Tob1, Rhobtb2, Rara, Echdc3, Ninj1, Ccnl1, Tnrc6c, Pals1, Arf4, Polr2h,
Hbegf, Clcn2, Sult1a1, Gtf2e2, Clic4, Galnt2, Opa3, Cyp3a13, Ppib, Chmp7, Nupr2, Larp1, Taf6l, Sh3gl1, Rnf6, Rnf14, Nedd9, Acox2, Trappc11, Rwdd4a, Actr5, Tmem205, Snap23, Ccdc159, Ngef,
Neu2, Pcnt, Paip2b, Rheb, Hps5, Gtf2h1, Ythdc1, Bcas3, Rps2, Pnpla8, Nanos1, Sepsecs, Pi4k2a, Hsd17b7, Atp6v1e1, Smc4, Ift80, Ascc3, Tuba1c, Ppp1r13b, Erlin2, Pon1, Tecpr1, Dnaja1, Tesk2,
Osbp2, Nsmce4a, Mars2, Taf4, Gipc1, Cdkl2, Sp2, Smim14, Zfpl1, Cdca5, Tmem60, Phtf2, Kctd20, Tst, Mpst, Ctf1, Armc2, Gne, Cdh2, Arhgap26, Arfgap2, Zbtb7c, Eif4ebp3, Nampt, Gm10509,
Gabarapl1, Bcr, Ensa, Crip2, Cntrl, Rnf141, Ppm1a, Cdc37l1, Sesn2, Fchsd2, Skap2, Cox5a, Dnai4, Mier1, Pelp1, Fas, Chka, Ythdf2, Tpt1, Nrbp1, Ankrd28, Cdc25b, Tigar, Nrbf2, Atp6v0a2,
Jph1, Acaa1a, Zfp839, Gfod2, Bsdc1, Slc31a1, Imp4, Fkbp15, Vma22, Ankzf1, Map3k3, Hsdl1, Dnaaf1, Sbf1, Mt1, Crot, Accs, Vamp3, Tent5c, Nudt2, N4bp2, Kif24, Rrp9, Parp3, Chpt1,
Arpc5l, Osgin2, Epc1, Tsc1, Rps6ka2, Pxdc1, Mdc1, Ggnbp2, Ywhaq, Tmem165, Abhd1, Upb1, Parp6, Tubb4b, Kcnc3, Zfat, Ubtd1, Sipa1l2, Mms19, Saxo6, Sdk1, Phb2, Emg1, Chac1, Sypl1,
H2ac19, H2ac18, Fem1c, Erc1, Washc1, Jade1, Cdc42bpb, Plin5, Mtfr1l, Cpm, Wdr5, Rps10, Irf8, Pa2g4, Cobll1, Agpat5, Stk25, Ppp1r3f, Cpne3, Cdkn1a, Xpnpep1, Pim1, Pgd, Syne3, Kpnb1,
Cyp4f14, Ralb, Prnp, Prn, Zfp956, Ssbp3, Rora, Rhbdd2, Wdfy2, Usf3, Tcte2, B3gnt2, Afdn, Ppargc1b, Nxpe3, Ppp1r11, Aktip, Stau1, Rilp, Ptdss1, Mterf3, Bmp2k, Swi5, Son, Golga2,
Gart, Usp43, Bhlhe40, Nid2, Gzf1, Pacs2, Mrpl2, Klc4, Glrx5, Uqcrfs1, Sbf2, Bik, Pde9a, Smg1, Mcmbp, Tars1, Spint2, Adnp2, Zscan25, Zbed4, Srrm1, Serpine1, Phlda1, Tnrc6b, Naa30,
Idi1, Mmaa, Syn3, Snx21, Per3, Dnajc21, Arfgef1, Mrtfa, Lpgat1, Rgs12, Top3a, Smcr8, Ppp1r37, Golga3, Zbtb9, Nr1d2, Gfus, Canx, Cyth1, Cenpf, Cdkn2aip, Rbm5, Hnrnpa0, Rtraf, Lyrm4,
Fars2, Purb, Map7d1, Etfbkmt, Dad1, Abhd4, Zmynd10, Ttll9, Sema4c, Otud4, Aprt, Anxa6, Smarcd1, Nnmt, Gga1, Cgrrf1, Bltp2, Arhgap35, Camk2n1, 2900026A02Rik, Rnf138, Ndrg1, Nsun6, Ctdsp2, Arl5b,
Smpd4, Triobp, Rala, Rab35, Nolc1, Limk2, Dhx15, Piga, Myh10, Kifap3, Jak2, Gtf3c4, Ddx31, Atxn2l, Ing5, Gtf2ird2, Fetub, Dbp, Pramel12, Myl4, Eefsec, Cdc27, Il1rap, Haao, Agpat2
